chenodeoxycholic acid
Homo sapiens, Probes & Drugs

Targets (13):
- ABCB11 (ATP binding cassette subfamily B member 11): biochemical pActivity 4.93
- ADRA1A (adrenoceptor alpha 1A): cellular pActivity 4.72
- ADRA2A (adrenoceptor alpha 2A): cellular pActivity 5.52
- AKR1C2 (aldo-keto reductase family 1 member C2): substrate
- CHRM2 (cholinergic receptor muscarinic 2): cellular pActivity 4.57
- FPR1 (formyl peptide receptor 1): antagonist; biochemical pActivity 4.0
- GPBAR1 (G protein-coupled bile acid receptor 1): agonist, antagonist; biochemical pActivity 5.4; cellular pActivity 4.99
- KMT2A (lysine methyltransferase 2A): biochemical pActivity 4.4
- MEN1 (menin 1): biochemical pActivity 4.4
- NR1H4 (nuclear receptor subfamily 1 group H member 4): agonist; biochemical pActivity 5.3; cellular pActivity 4.89; drug target
- NR1I2 (nuclear receptor subfamily 1 group I member 2): agonist
- RXRA (retinoid X receptor alpha): cellular pActivity 4.78
- SLC10A2 (solute carrier family 10 member 2): cellular pActivity 5.48
